Disease: multicentric carpotarsal osteolysis syndrome
Species: Homo sapiens
Database: Rat Genome Database disease ontology annotations
Description: A syndrome characterized by progressive loss of bone, typically involving the carpal and tarsal bones, and in many cases chronic renal failure that has material basis in heterozygous mutation in the MAFB gene on chromosome 20q12.
Identifier: DOID:0111534
Synonyms: hereditary osteolysis of carpal bones with or without nephropathy; idiopathic multicentric osteolysis with or without nephropathy; MCTO; multicentric carpo-tarsal osteolysis with or without nephropathy; multicentric osteolysis, autosomal dominant; multicentric osteolysis nephropathy
Parent terms: is a autosomal dominant disease; is a syndrome; is a Osteolysis Hereditary Multicentric
Evidence codes: IAGP association of genotype and phenotype; ISS sequence or structural similarity

Genes annotated directly (1):
- MAFB (MAF bZIP transcription factor B): IAGP from ClinVar; IAGP from OMIM; IAGP from ClinVar PMID:20436469; 4 more
